Gene list: TSPAN17
Species: Homo sapiens
Database: Enrichr library BioPlex 2017
Set type: proteins that physically interact with the named protein or belong to its complex
Resource: http://bioplex.hms.harvard.edu/

Genes (23):
- AGPAT3 (1-acylglycerol-3-phosphate O-acyltransferase 3)
- ATP2A3 (ATPase sarcoplasmic/endoplasmic reticulum Ca2+ transporting 3)
- BSCL2 (BSCL2 lipid droplet biogenesis associated, seipin)
- CYP51A1 (cytochrome P450 family 51 subfamily A member 1)
- DHRS7 (dehydrogenase/reductase 7)
- ENTREP3 (endosomal transmembrane epsin interactor 3)
- EPHX1 (epoxide hydrolase 1)
- GHDC (GH3 domain containing)
- GP1BB (glycoprotein Ib platelet subunit beta)
- GPHRA (golgi pH regulator A)
- MIMS2 (mitochondrial inner membrane structural 2)
- PNPLA6 (patatin like domain 6, lysophospholipase)
- PRAF2 (PRA1 domain family member 2)
- RETREG3 (reticulophagy regulator family member 3)
- RNF149 (ring finger protein 149)
- SGCB (sarcoglycan beta)
- SLC44A1 (solute carrier family 44 member 1)
- TM2D3 (TM2 domain containing 3)
- TMT1A (thiol methyltransferase 1A)
- TYW1 (tRNA-yW synthesizing protein 1 homolog)
- UPK3BL1 (uroplakin 3B like 1)
- VMA12 (vacuolar ATPase assembly factor VMA12)
- VMA22 (vacuolar ATPase assembly factor VMA22)
